Organism: Mus musculus
Source: Gene Ontology annotations
Aspect: cellular component
Evidence codes: IBA biological aspect of ancestor; IDA direct assay; IEA electronic annotation; ISO sequence orthology

Genes annotated directly (10):
- Acan (aggrecan): is active in, IBA | located in, ISO
- Hapln1 (hyaluronan and proteoglycan link protein 1): is active in, IBA
- Hapln4 (hyaluronan and proteoglycan link protein 4): is active in, IBA | located in, IDA PMID:14550776; IDA PMID:22121037
- Hapln3 (hyaluronan and proteoglycan link protein 3): is active in, IBA
- Hapln2 (hyaluronan and proteoglycan link protein 2): is active in, IBA
- Tnr (tenascin R): located in, IDA (part of optic nerve) PMID:10341229; IDA PMID:8244531
- Vcan (versican): is active in, IBA | located in, ISO
- Bcan (brevican): is active in, IBA | located in, IDA PMID:14550776; IDA PMID:22121037; ISO; IEA
- Ptprz1 (protein tyrosine phosphatase receptor type Z, polypeptide 1): located in, IDA (part of optic nerve) PMID:10793198; ISO; IEA
- Ncan (neurocan): is active in, IBA | located in, ISO

Complexes and other annotated entities (1):
- Tenascin-R complex: located in, IDA PMID:8244531

GO term: perineuronal net
A dense extracellular matrix (ECM) that forms around many neuronal cell bodies and dendrites late in development and is responsible for synaptic stabilization in the adult brain.
Identifier: GO:0072534
Synonyms: PNN
Parent terms: is a perisynaptic extracellular matrix
